Organism: Mus musculus
Source: singleCellBase
Tissue: Pancreas

Markers, PMID 31160421 (3):
Cck Fev Neurod1

Cell type: Fevhigh, Pancreas
Papers: Comprehensive single cell mRNA profiling reveals a detailed roadmap for pancreatic endocrinogenesis
